# PRDM14 (PR/SET domain 14)

Organism: Homo sapiens
Source: ChEA3 tissue library, fibroblast
Content: genes co-expressed with the factor in samples of this tissue

Co-expressed genes (300):
ZIC3, TUBB2B, C13orf42, VRTN, SYT6, NMRK2, COBL, SALL4, TUNAR, MYCN, CALB1, CRIPTO, SEMA6A, FGFR2, TNFRSF8, TRIM71, JARID2, LIN28A, F11R, GLDC, CECR2, CAMKV, ZSCAN10, LIN28B, TRIM24,
ESRP1, RCOR2, FRAT2, VASH2, PDZD4, EPCAM, PIM2, PHC1, TENT5B, ABHD12B, RCC2, GRIK5, GABRB3, TMEM125, ADD2, YBX2, SEPHS1, CBX2, IGF2BP1, ZFP42, TERF1, AIF1L, CLDN6, NANOGP2, SALL2,
NKX1-2, ARID3B, CNMD, TJP3, CCDC88C, SALL3, VANGL2, LRRN1, KDF1, NASP, L1TD1, PLEKHG4B, IQGAP2, CGNL1, PLAAT5, PRSS45P, LHFPL4, SCGB3A2, AP1M2, SBK1, KCNQ2, ALPL, CD24, N4BP3, PRKCQ,
DNMT3B, ZNF589, APELA, NKAIN1, BEND4, LRRK1, TDRP, SINHCAF, USP44, RNF44, JPH1, DENND1C, SNRPN, PROM1, KIF26A, CACNA1B, PTPN6, CRABP1, NMU, CXADR, UGT3A2, CRIP3, WNK2, MAL2, COL9A3,
GPC4, RBPMS2, IGLON5, GABRP, CARMIL2, PHF21B, VN1R51P, CARD11, SPINT1, CDH1, CHST4, CBLC, SMPDL3B, SLC7A3, CNTNAP2, CLDN7, GRID2, FGF19, TET1, RPL39L, HHLA1, SLC16A9, PAK1, ARHGEF16, GLT1D1,
SORL1, EPHX3, PTPRZ1, CTSV, PALD1, CUX2, SCG3, PRSS8, GALNT17, EPHA1, CDC42BPG, NBEAL2, RBM47, CGN, HAS3, MBTD1, AASS, NLRP2, LLGL2, PODXL, ZFP57, IL17RD, SPTBN2, GDF3, IGDCC3,
RESF1, TC2N, VWDE, HMGB3, NLN, UNC13A, CYP2S1, CBLN1, HOOK1, LINGO1, ARHGAP4, HCN4, FNBP1L, FHDC1, PALM3, LSR, MAP7, GCNT2, GRB7, PLP1, MYO5C, PPP1R16B, STRBP, CDH3, HSD11B2,
ANO9, AFDN, IGF2BP3, FAM220CP, ECEL1P1, NANOG, PRKX, ADGRV1, RAB11FIP4, STK26, LARGE2, TPTEP1, JPH3, LRATD2, SOX13, LCK, PROKR1, DSG2, ZIC2, ZNF649, PLCH1, MUC3A, FBN3, PSIP1, ACVR2B,
IGSF9B, USP9X, BEND3, CHD7, CACNG5, KLHL23, ENTREP1, SMARCC1, PNMA3, FAM169A, RP11-547M24.1, PDE7A, CACNA2D2, PCDH1, ZNF423, EIF4E1B, MAD2L2, INPP5F, USP28, KIF21B, ARHGAP45, PAICS, CELSR3, EPB41L4B, MDN1,
RASL11B, COL26A1, TSTD1, NSUN7, KLKB1, KDM1A, KDR, PRR36, SLC25A29, NECTIN1, KCNK5, PRKCG, PREX2, SEMA4D, FOXD3, RIMS4, RP11-277E18.2, GPR19, FGFR4, RP5-875O13.7, CDK18, GRK3, DSC2, PPP1R1A, CKMT1A,
LRRC61, UGP2, IGSF9, SLC16A1, CRYGEP, CBS, UNG, WNK3, BNIP3P9, MEX3A, AC018641.7, RP5-862P8.2, POLR3G, UNC93A, GALNT8, PCDHA11, ESRP2, RP11-240B13.2, POU2F1, RIMS3, SOX2, GABRQ, TOX3, KCNG3, SPSB4,
NALF2, FHIP1A, HSD17B4, GPRIN2, NLRP7, EPB41, ARFGEF3, TTLL4, TAFA4, JADE1, HNRNPA1, BCL9, GAL3ST3, SCNN1A, PIF1, PLEKHH1, CFAP95, PHC1P1, NUDT10, ZNF204P, ADCY2, DBNDD1, TBX22, GPC2, MTA3
